GO0016303 1 phosphatidylinositol 3 kinase activity
Mus musculus, miEAA, miRWalk GO mature

microRNAs (8):
- mmu-mir-29a
- mmu-miR-126a-3p
- mmu-miR-425-5p
- mmu-miR-15a-5p
- mmu-miR-324-3p
- mmu-miR-297a-5p
- mmu-miR-9-5p
- mmu-miR-340-5p
